oligosaccharide metabolic process (GO:0009311)
Caenorhabditis elegans, WormEnrichr library GO Biological Process AutoRIF

Set type: genes linked to the term through PubMed papers that mention both

Genes (18):
- alfa-1 (ALS/FTD Associated gene homolog)
- cnx-1 (Calnexin)
- crt-1 (Calreticulin)
- daf-12 (Nuclear hormone receptor HR3;Nuclear hormone receptor family member daf-12)
- daf-16 (Forkhead box protein O)
- daf-2 (Insulin-like receptor subunit beta;Protein kinase domain-containing protein;receptor protein-tyrosine kinase)
- fut-1 (Alpha-(1,3)-fucosyltransferase fut-1)
- fut-6 (Alpha-(1,3)-fucosyltransferase fut-6)
- fut-8 (Alpha-(1,6)-fucosyltransferase)
- galt-1 (Beta-1,4-galactosyltransferase galt-1)
- lec-6 (Galectin)
- lipl-5 (Lipase lipl-5)
- lipl-6 (Partial AB-hydrolase lipase domain-containing protein)
- mdt-15 (Mediator of RNA polymerase II transcription subunit 15)
- mogs-1 (Mannosyl-oligosaccharide glucosidase)
- pot-2 (Protection of telomeres homolog 2)
- sbp-1 (Processed sterol regulatory element binding protein sbp-1)
- skat-1 (putative amino acid transporter skat-1)
